PS(20:4(5Z,8Z,11Z,14Z)/20:3(8Z,11Z,14Z))
Homo sapiens, Harmonizome dataset HMDB Metabolites of Enzymes

Link: http://www.hmdb.ca/metabolites/HMDB12437
Set type: metabolite
Association: protein-metabolite associations by manual literature curation
Measurement: association by literature curation

Genes (39):
PLSCR1, SCIN, MFGE8, PTDSS1, PISD, DGKG, SERINC1, TRIP10, SERINC5, FNBP1L, DGKA, DGKB, PLSCR3, PTDSS2, PLSCR5, SCARB1, ANXA9, CAVIN2, INPPL1, DGKD, ATP8A1, CXCL16, PLSCR4, FNBP1, MOGAT2,
CAVIN3, JMJD6, PLSCR2, CPNE6, PLCD3, PRKCA, SMPD3, CPNE1, PLA2G10, SMPD4, PIK3C2A, PLA1A, ATRX, SERINC4
